Gene set: PMC11948025-ADVS-12-2416484-s001.pdf-118-ENSG00000136574_GATA4
Species: Homo sapiens
Database: Harmonizome dataset Rummagene Transcription Factor Associations 2026
Study: PMC11948025
Set type: transcription factor
Association: gene-transcription factor associations from automated text-mining of biomedical literature
Measurement: association by text-mining

Genes (46):
ANK1, BCO1, C11orf86, CDHR3, CRYM, CSAG1, CTH, CX3CL1, CXCL8, CYP2W1, ELAPOR1, EPSTI1, FXYD2, GUCY1B1, H2BC17, H2BC4, H4C8, HOGA1, IFI27, IL17D, IL2RG, JPH1, KLF8, LPAR1, MARVELD1,
MYO5B, MYZAP, NHEJ1, OR2B6, PCDHB7, PRSS33, PTPRB, PTPRR, SERPING1, SLC38A4, SLITRK5, STUM, SYT12, THSD7A, TMEM178B, TNC, TRIB3, TRIM6, UAP1L1, VWA5A, ZNF521
